OMIM Gene-Disease Associations
Organism: Homo sapiens
Source: Harmonizome
Disease- or phenotype-causing gene mutations for heritable human diseases or phenotypes curated from biomedical publications

[skin/hair/eye pigmentation 3, light/dark/freckling skin]: TYR
kniest dysplasia: COL2A1
  An osteochondrodysplasia that has_material_basis_in a mutation in the COL2A1 gene which results_in dwarfism with a short trunk and limbs as well as vision and hearing problems. The disease has_symptom large joints, has_symptom wide set eyes, has_symptom round flat face. (Human Disease Ontology, DOID_0080045)
mental retardation, autosomal recessive 30: MRT30
epileptic encephalopathy, early infantile, 12: PLCB1
?{amyotrophic lateral sclerosis, susceptibility to}: NEFH
trichoepithelioma, multiple familial, 2: MFT2
?neuropathy, hereditary sensory and autonomic, type vi: DST
alternating hemiplegia of childhood 2: ATP1A3
dyskeratosis congenita, autosomal dominant 3: TINF2
aicardi-goutieres syndrome 1, dominant and recessive: TREX1
cataract 15, multiple types: MIP
night blindness, congenital stationary, autosomal dominant 3: GNAT1
{migraine, susceptibility to, 8}: MGR8
{autoimmune thyroid disease, susceptibility to, 4}: AITD4
spinocerebellar ataxia, autosomal recessive 5: ZNF592
platelet plc beta-2 deficiency: PLCB2
ciliary dyskinesia, primary, 2: DNAAF3
osteopetrosis, autosomal dominant 1: LRP5
acute insulin response: AIR
{schizophrenia, susceptibility to, 13}: SCZD13
{systemic lupus erythematosus, association with}: BANK1
[blood pressure regulation qtl]: ATP1B1, RGS5, SELE
somatostatin analog, resistance to: SSTR5
{amyotrophic lateral sclerosis, susceptibility to, 13}: ATXN2
muscular dystrophy, congenital: LMNA
fabry disease, cardiac variant: GLA
ceroid lipofuscinosis, neuronal, 3: CLN3
neurodegeneration with brain iron accumulation 1: PANK2
  A neurodegenerative disease that is characterized by an abnormal accumulation of iron in the brain and progressive degeneration of the nervous system. (Human Disease Ontology, DOID_3981)
peroxisome biogenesis disorder 3b: PEX12
spinal muscular atrophy-2: SMN1
